Organism: Homo sapiens
Source: Gene Ontology annotations
Aspect: biological process
Evidence codes: IDA direct assay; IEA electronic annotation; IMP mutant phenotype; ISS sequence or structural similarity

Genes annotated directly (11):
- ARL6 (ARF like GTPase 6): involved in, IEA
- ARRB1 (arrestin beta 1): involved in, ISS; IEA
- ARRB2 (arrestin beta 2): involved in, ISS; IEA
- GPR45 (G protein-coupled receptor 45): involved in, ISS; IEA
- IFT122 (intraflagellar transport 122): involved in, IDA (part of intraciliary anterograde transport) PMID:20889716; IDA PMID:36775821; IDA (part of intraciliary anterograde transport) PMID:40472089
- IFT140 (intraflagellar transport 140): involved in, IDA (part of intraciliary anterograde transport) PMID:20889716; IDA PMID:36775821; IDA (part of intraciliary anterograde transport) PMID:40472089
- KIF3A (kinesin family member 3A): involved in, ISS
- RPGR (retinitis pigmentosa GTPase regulator): involved in, IMP (has input RAB8A) PMID:20631154
- TULP3 (TUB like protein 3): involved in, IDA PMID:20889716; IDA PMID:36775821; IEA
- WDR19 (WD repeat domain 19): involved in, IDA (part of intraciliary anterograde transport) PMID:20889716; IDA PMID:36775821; IDA (part of intraciliary anterograde transport) PMID:40472089
- WDR35 (WD repeat domain 35): involved in, IDA (part of intraciliary anterograde transport) PMID:20889716; IDA PMID:36775821; IDA (part of intraciliary anterograde transport) PMID:40472089

Further genes annotated to more specific terms (6):
PCARE BBIP1 ARL13A ARL13B ZDHHC3 SPATA7

GO term: protein localization to non-motile cilium
A process in which a protein is transported to, or maintained in, a location within a non-motile cilium.
Identifier: GO:0097499
Parent terms: is a protein localization to cilium
Child terms with annotated genes: receptor localization to non-motile cilium (3); protein localization to photoreceptor outer segment (3); protein localization to photoreceptor connecting cilium (1)
